LINC02195
Homo sapiens, Enrichr library lncHUB lncRNA Co-Expression

Set type: genes whose expression correlates most with the named gene across public RNA-seq samples
Resource: https://amp.pharm.mssm.edu/lnchub/

Genes (100):
- AIM2 (absent in melanoma 2)
- APOBEC3G (apolipoprotein B mRNA editing enzyme catalytic subunit 3G)
- APOBEC3H (apolipoprotein B mRNA editing enzyme catalytic subunit 3H)
- APOL3 (apolipoprotein L3)
- ARPC5L (actin related protein 2/3 complex subunit 5 like)
- BAK1 (BCL2 antagonist/killer 1)
- BATF (basic leucine zipper ATF-like transcription factor)
- BATF2 (basic leucine zipper ATF-like transcription factor 2)
- CALHM6 (calcium homeostasis modulator family member 6)
- CARD16 (caspase recruitment domain family member 16)
- CCL4 (C-C motif chemokine ligand 4)
- CCL5 (C-C motif chemokine ligand 5)
- CD80 (CD80 molecule)
- CGAS (cyclic GMP-AMP synthase)
- CIMAP1B (ciliary microtubule associated protein 1B)
- CLEC2B (C-type lectin domain family 2 member B)
- CRTAM (cytotoxic and regulatory T cell molecule)
- CTLA4 (cytotoxic T-lymphocyte associated protein 4)
- CXCL10 (C-X-C motif chemokine ligand 10)
- CXCL11 (C-X-C motif chemokine ligand 11)
- CXCL9 (C-X-C motif chemokine ligand 9)
- CXCR3 (C-X-C motif chemokine receptor 3)
- CXCR6 (C-X-C motif chemokine receptor 6)
- EFHD2 (EF-hand domain family member D2)
- EPSTI1 (epithelial stromal interaction 1)
- ETV7 (ETS variant transcription factor 7)
- FASLG (Fas ligand)
- FBXO6 (F-box protein 6)
- FOXP3 (forkhead box P3)
- GBP1 (guanylate binding protein 1)
- GBP2 (guanylate binding protein 2)
- GBP5 (guanylate binding protein 5)
- GNGT2 (G protein subunit gamma transducin 2)
- GNLY (granulysin)
- GPR25 (G protein-coupled receptor 25)
- GZMA (granzyme A)
- GZMB (granzyme B)
- GZMH (granzyme H)
- HCST (hematopoietic cell signal transducer)
- HLA-DMA (major histocompatibility complex, class II, DM alpha)
- HLA-F (major histocompatibility complex, class I, F)
- ICOS (inducible T cell costimulator)
- IDO1 (indoleamine 2,3-dioxygenase 1)
- IFI30 (IFI30 lysosomal thiol reductase)
- IFI35 (interferon induced protein 35)
- IFNG (interferon gamma)
- IGFLR1 (IGF like family receptor 1)
- IL12RB1 (interleukin 12 receptor subunit beta 1)
- IL15 (interleukin 15)
- IL15RA (interleukin 15 receptor subunit alpha)
- IL18RAP (interleukin 18 receptor accessory protein)
- IRF1 (interferon regulatory factor 1)
- IRF3 (interferon regulatory factor 3)
- ISG20 (interferon stimulated exonuclease gene 20)
- ITGAE (integrin subunit alpha E)
- KIR2DL4 (killer cell immunoglobulin like receptor, two Ig domains and long cytoplasmic tail 4)
- KLHDC7B (kelch domain containing 7B)
- KLRC4-KLRK1 (KLRC4-KLRK1 readthrough)
- KLRD1 (killer cell lectin like receptor D1)
- KLRK1 (killer cell lectin like receptor K1)
- LAG3 (lymphocyte activating 3)
- LAP3 (leucine aminopeptidase 3)
- MCUB (mitochondrial calcium uniporter dominant negative subunit beta)
- NKG7 (natural killer cell granule protein 7)
- NLRC5 (NLR family CARD domain containing 5)
- NMI (N-myc and STAT interactor)
- PARP12 (poly(ADP-ribose) polymerase family member 12)
- PDCD1 (programmed cell death 1)
- PML (PML nuclear body scaffold)
- PRF1 (perforin 1)
- PSMA4 (proteasome 20S subunit alpha 4)
- PSMA5 (proteasome 20S subunit alpha 5)
- PSMB10 (proteasome 20S subunit beta 10)
- PSMB8 (proteasome 20S subunit beta 8)
- PSMB9 (proteasome 20S subunit beta 9)
- PSME1 (proteasome activator subunit 1)
- PSME2 (proteasome activator subunit 2)
- PTTG1 (PTTG1 regulator of sister chromatid separation, securin)
- PTTG2 (pituitary tumor-transforming 2)
- SECTM1 (secreted and transmembrane 1)
- SFN (stratifin)
- SH2D2A (SH2 domain containing 2A)
- SIRPG (signal regulatory protein gamma)
- SLA2 (Src like adaptor 2)
- SLAMF8 (SLAM family member 8)
- SMCO2 (single-pass membrane protein with coiled-coil domains 2)
- TAP1 (transporter 1, ATP binding cassette subfamily B member)
- TAP2 (transporter 2, ATP binding cassette subfamily B member)
- TBX21 (T-box transcription factor 21)
- TIGIT (T cell immunoreceptor with Ig and ITIM domains)
- TMSB10 (thymosin beta 10)
- TRIM21 (tripartite motif containing 21)
- TYMP (thymidine phosphorylase)
- UBE2L6 (ubiquitin conjugating enzyme E2 L6)
- VAMP8 (vesicle associated membrane protein 8)
- WARS1 (tryptophanyl-tRNA synthetase 1)
- XCL2 (X-C motif chemokine ligand 2)
- ZBP1 (Z-DNA binding protein 1)
- ZNF683 (zinc finger protein 683)
- ZNF80 (zinc finger protein 80)
